Organism: Sus scrofa
Source: Gene Ontology annotations
Aspect: biological process
Evidence codes: IBA biological aspect of ancestor; IEA electronic annotation; ISS sequence or structural similarity

Genes annotated directly (4):
- ADRB2 (adrenoceptor beta 2): involved in, IEA; ISS
- CALCOCO2 (calcium binding and coiled-coil domain 2): involved in, IBA; IEA
- FYCO1 (FYVE and coiled-coil domain autophagy adaptor 1): involved in, IBA
- SMCR8 (SMCR8-C9orf72 complex subunit): involved in, IEA

GO term: positive regulation of autophagosome maturation
Any process that activates or increases the frequency, rate or extent of autophagosome maturation.
Identifier: GO:1901098
Synonyms: activation of autophagosome maturation; positive regulation of autophagic vacuole fusion; positive regulation of autophagosome fusion; up regulation of autophagic vacuole fusion; up regulation of autophagic vacuole maturation; up regulation of autophagosome maturation
Parent terms: is a positive regulation of organelle organization; is a positive regulation of macroautophagy; is a positive regulation of protein-containing complex disassembly; is a regulation of autophagosome maturation
Regulates: positively regulates autophagosome maturation
